ZNF891 (Homo sapiens): relations recorded in curated interaction databases

ZNF891 interacts with GAPDH (IntAct/BioGRID) [PMID 30021884]; PSME3 (IntAct/BioGRID) [PMID 26186194, 28514442]; VIRMA (BioGRID) [PMID 29507755].